Organism: Homo sapiens
Source: miEAA, NPInter mature

microRNAs (150):
- hsa-miR-642a-5p
- hsa-miR-212-5p
- hsa-miR-877-3p
- hsa-miR-2278
- hsa-miR-532-3p
- hsa-miR-1298-5p
- hsa-miR-30b-3p
- hsa-miR-664a-3p
- hsa-miR-605-5p
- hsa-miR-548x-3p
- hsa-miR-429
- hsa-miR-555
- hsa-miR-6884-5p
- hsa-miR-489-3p
- hsa-miR-660-5p
- hsa-miR-944
- hsa-miR-519b-3p
- hsa-miR-3123
- hsa-miR-323a-3p
- hsa-miR-519a-3p
- hsa-miR-132-3p
- hsa-miR-3157-5p
- hsa-miR-548b-3p
- hsa-miR-320d
- hsa-miR-497-3p
- hsa-miR-545-3p
- hsa-miR-7-1-3p
- hsa-miR-139-3p
- hsa-miR-7153-5p
- hsa-miR-543
- hsa-miR-320e
- hsa-miR-340-5p
- hsa-miR-15b-5p
- hsa-miR-377-3p
- hsa-miR-301a-3p
- hsa-miR-3118
- hsa-miR-224-5p
- hsa-miR-29a-5p
- hsa-miR-148b-3p
- hsa-miR-320c
- hsa-miR-136-3p
- hsa-miR-30a-3p
- hsa-miR-3666
- hsa-miR-146b-3p
- hsa-miR-301b-3p
- hsa-miR-200c-3p
- hsa-miR-200a-5p
- hsa-miR-548p
- hsa-miR-527
- hsa-miR-603
- hsa-miR-101-3p
- hsa-miR-548n
- hsa-miR-146a-3p
- hsa-miR-452-3p
- hsa-miR-431-5p
- hsa-miR-425-3p
- hsa-miR-181d-5p
- hsa-miR-380-3p
- hsa-miR-152-3p
- hsa-miR-4305
- hsa-miR-217-5p
- hsa-miR-181c-3p
- hsa-miR-520g-3p
- hsa-miR-5688
- hsa-miR-219a-5p
- hsa-miR-4500
- hsa-miR-622
- hsa-miR-200b-5p
- hsa-miR-466
- hsa-miR-574-3p
- hsa-miR-320b
- hsa-miR-4458
- hsa-miR-589-3p
- hsa-miR-154-3p
- hsa-miR-302a-3p
- hsa-miR-374a-3p
- hsa-miR-3065-3p
- hsa-miR-548e-3p
- hsa-miR-519c-3p
- hsa-miR-33a-3p
- hsa-miR-641
- hsa-miR-544b
- hsa-miR-126-3p
- hsa-miR-485-3p
- hsa-miR-548c-3p
- hsa-miR-22-3p
- hsa-miR-98-5p
- hsa-miR-130b-3p
- hsa-miR-202-3p
- hsa-miR-495-3p
- hsa-miR-374b-3p
- hsa-miR-551b-3p
- hsa-miR-7-2-3p
- hsa-miR-548l
- hsa-miR-196b-3p
- hsa-miR-26b-3p
- hsa-miR-558
- hsa-miR-410-3p
- hsa-miR-181a-3p
- hsa-miR-591
- hsa-miR-582-3p
- hsa-miR-655-3p
- hsa-miR-520h
- hsa-miR-892c-3p
- hsa-miR-30c-1-3p
- hsa-miR-524-3p
- hsa-miR-181b-5p
- hsa-miR-30d-3p
- hsa-miR-490-3p
- hsa-miR-499a-3p
- hsa-miR-1263
- hsa-miR-1179
- hsa-miR-519e-3p
- hsa-miR-140-3p
- hsa-miR-3152-3p
- hsa-miR-196a-3p
- hsa-miR-298
- hsa-miR-141-3p
- hsa-miR-590-3p
- hsa-miR-1825
- hsa-miR-4293
- hsa-miR-21-3p
- hsa-miR-760
- hsa-miR-103a-2-5p
- hsa-miR-30e-3p
- hsa-miR-657
- hsa-miR-500a-3p
- hsa-miR-320a-3p
- hsa-miR-494-3p
- hsa-miR-148a-3p
- hsa-miR-96-5p
- hsa-miR-146b-5p
- hsa-miR-10b-3p
- hsa-miR-33b-3p
- hsa-miR-4282
- hsa-miR-9-5p
- hsa-miR-142-3p
- hsa-miR-4676-3p
- hsa-miR-130a-3p
- hsa-miR-548f-3p
- hsa-miR-224-3p
- hsa-miR-942-5p
- hsa-miR-548a-3p
- hsa-miR-518a-3p
- hsa-miR-486-3p
- hsa-miR-515-3p
- hsa-miR-203a-3p
- hsa-miR-5590-3p
- hsa-miR-29b-2-5p
- hsa-miR-4262

microRNA set: NAP1L1
